spondylometaphyseal dysplasia Sedaghatian type
Rattus norvegicus, Alliance of Genome Resources disease annotations

A spondylometaphyseal dysplasia characterized by neonatal lethality, severe metaphyseal chondrodysplasia with mild limb shortening, platyspondyly, delayed epiphyseal ossification, irregular iliac crests, pulmonary hemorrhage, severe hypotonia and cardiorespiratory problems that has material basis in homozygous or compound heterozygous mutation in the GPX4 gene on chromosome 19p13.3.

Identifier: DOID:0112298
Synonyms: Lethal Metaphyseal Dysplasia; Metaphyseal Chondrodysplasia, Congenital Lethal; Sedaghatian Chondrodysplasia; SMDS
Parent terms: is a autosomal recessive disease; is a spondylometaphyseal dysplasia
Evidence codes: IEA electronic annotation

Associated genes (1):
- Gpx4 (glutathione peroxidase 4): implicated via orthology, IEA based on GPX4 (Hsa)
